Organism: Homo sapiens
Source: Harmonizome dataset Pathway Commons Protein-Protein Interactions
Set type: interacting protein
Association: protein-protein associations from low-throughput or high-throughput protein-protein interaction data
Measurement: association by data aggregation

Genes (13):
CASP3, UBC, PIK3R1, CDC42, RAC2, FYN, RAC1, NTN1, RHOU, DAPK1, NEO1, TUBG1, PIK3CA

Gene list: UNC5B
unc-5 homolog B (C. elegans). This gene encodes a member of the netrin family of receptors. This particular protein mediates the repulsive effect of netrin-1 and is a vascular netrin receptor. This encoded protein is also in a group of proteins called dependence receptors (DpRs) which are involved in pro- and anti-apoptotic processes. Many DpRs are involved in embryogenesis and in cancer progression. Two alternatively spliced transcript variants have been described for this gene. [provided by RefSeq, Oct 2011] (NCBI Entrez Gene Database, 219699)
Link: http://www.ncbi.nlm.nih.gov/gene/219699
